# positive regulation of phosphatidylinositol 3-kinase/protein kinase B signal transduction

Organism: Rattus norvegicus
Source: Gene Ontology annotations
Aspect: biological process
Evidence codes: IBA biological aspect of ancestor; IDA direct assay; IEA electronic annotation; IGI genetic interaction; IMP mutant phenotype; ISO sequence orthology; ISS sequence or structural similarity

Any process that activates or increases the frequency, rate or extent of phosphatidylinositol 3-kinase/protein kinase B signal transduction.

Genes annotated directly (64):
- Adora1 (adenosine A1 receptor): involved in, IDA PMID:19574994
- Agap2 (ArfGAP with GTPase domain, ankyrin repeat and PH domain 2): involved in, IMP PMID:14528310; IMP PMID:18469807
- Angpt1 (angiopoietin 1): acts upstream of or within, ISO | acts upstream of or within positive effect, ISO | involved in, ISO
- Arfgef1 (ARF guanine nucleotide exchange factor 1): involved in, IMP PMID:24090963
- Arrb2 (arrestin, beta 2): involved in, IMP PMID:19171933; ISO
- Axl (Axl receptor tyrosine kinase): acts upstream of or within, ISO | involved in, ISO
- C1qbp (complement C1q binding protein): involved in, ISS; IEA; ISO
- Ccl5 (C-C motif chemokine ligand 5): involved in, IDA PMID:10477596; ISO
- Cntf (ciliary neurotrophic factor): involved in, IDA PMID:15574731
- Cx3cl1 (C-X3-C motif chemokine ligand 1): involved in, IMP (occurs in aortic smooth muscle cell; causally upstream of positive regulation of fractalkine production; part of chemokine-mediated signaling pathway; occurs in aortic smooth muscle cell; part of autocrine signaling) PMID:12729461; ISO
- Cx3cr1 (C-X3-C motif chemokine receptor 1): involved in, IGI with UniProtKB:P78423 (occurs in hippocampal neuron; part of chemokine-mediated signaling pathway) PMID:10869418
- Erbb2 (erb-b2 receptor tyrosine kinase 2): involved in, IMP PMID:16168116
- Erfe (erythroferrone): involved in, IMP PMID:30566056; IEA; ISO
- F2r (coagulation factor II (thrombin) receptor): acts upstream of or within, ISO | involved in, ISS; ISO
- F2rl1 (F2R like trypsin receptor 1): involved in, ISS; IEA; ISO
- Fer (FER tyrosine kinase): acts upstream of positive effect, ISO
- Fgf2 (fibroblast growth factor 2): acts upstream of or within, ISO | involved in, IEA; ISO
- Fpr2 (formyl peptide receptor 2): involved in, IGI with UniProtKB:P05067-PRO_0000000092 (occurs in microglial cell; positively regulates ERK1 and ERK2 cascade; occurs in astrocyte; positively regulates ERK1 and ERK2 cascade) PMID:18723082; IMP (occurs in brain) PMID:30511586
- Fshr (follicle stimulating hormone receptor): involved in, ISS; IEA; ISO
- Fyn (FYN proto-oncogene, Src family tyrosine kinase): involved in, IMP PMID:18469807
- Gas6 (growth arrest specific 6): acts upstream of or within, ISO | involved in, IDA PMID:18374201; IBA; IEA; ISO
- Gdnf (glial cell derived neurotrophic factor): involved in, IMP PMID:32428552
- Gper1 (G protein-coupled estrogen receptor 1): involved in, IDA PMID:19717735; IMP PMID:19717735; ISO
- Grm2 (glutamate metabotropic receptor 2): involved in, IMP (occurs in astrocyte of the cerebral cortex; part of glutamate receptor signaling pathway) PMID:28392297
- Hcst (hematopoietic cell signal transducer): involved in, IEA; IBA; ISO
- Hnf1a (HNF1 homeobox A): involved in, IMP PMID:21874357
- Igf1 (insulin-like growth factor 1): acts upstream of or within, ISO | involved in, IDA (part of insulin-like growth factor receptor signaling pathway) PMID:17023532; IBA; IEA; ISO
- Igf1r (insulin-like growth factor 1 receptor): acts upstream of or within, ISO | involved in, IMP PMID:25186839; IBA; IEA; ISO
- Il6 (interleukin 6): involved in, IDA PMID:20227492
- Ilk (integrin-linked kinase): involved in, IMP PMID:16941698
- Ins2 (insulin 2): acts upstream of or within, ISO | involved in, ISO
- Irs1 (insulin receptor substrate 1): acts upstream of or within, ISO | involved in, IDA PMID:1380456; IEA
- Irs4 (insulin receptor substrate 4): involved in, IEA
- Kdr (kinase insert domain receptor): involved in, IMP PMID:18221855; ISO
- Lep (leptin): involved in, IDA PMID:11677594; ISS; IEA; ISO
- Mir126b (microRNA 126b): involved in, IDA (occurs in adult endothelial progenitor cell) PMID:25652288; IMP (occurs in adult endothelial progenitor cell) PMID:25652288; IDA (occurs in spinal cord) PMID:25724143
- Mir138-1 (microRNA 138-1): involved in, IDA (occurs in smooth muscle cell of the pulmonary artery) PMID:23485012
- Mir138-2 (microRNA 138-2): involved in, IDA (occurs in smooth muscle cell of the pulmonary artery) PMID:23485012
- Mir199a2 (microRNA 199a-2): involved in, IDA (occurs in ventricular cardiac muscle cell; part of cellular response to hypoxia; occurs in embryo stage) PMID:27288437; IMP (occurs in ventricular cardiac muscle cell; part of cellular response to hypoxia; part of adenylate cyclase-activating adrenergic receptor signaling pathway involved in heart process; occurs in embryo stage) PMID:27288437
- Mir21 (microRNA 21): acts upstream of, ISO | involved in, IMP PMID:31759996
- Mir214 (microRNA 214): involved in, IDA (occurs in ventricular cardiac muscle cell; part of cellular response to hypoxia; occurs in embryo stage) PMID:27288437; IMP (occurs in ventricular cardiac muscle cell; part of cellular response to hypoxia; part of adenylate cyclase-activating adrenergic receptor signaling pathway involved in heart process; occurs in embryo stage) PMID:27288437
- Mtor (mechanistic target of rapamycin kinase): involved in, IMP PMID:17110594
- Mup4l1 (major urinary protein 4 like 1): involved in, ISS
- Ngfr (nerve growth factor receptor): involved in, IDA PMID:19457114
- Ntrk1 (neurotrophic receptor tyrosine kinase 1): involved in, IDA PMID:19036963; IBA; IEA
- Ntrk2 (neurotrophic receptor tyrosine kinase 2): involved in, IMP PMID:10985347; IBA; IEA
- Osbpl8 (oxysterol binding protein-like 8): acts upstream of or within, ISO | involved in, ISO
- P2rx4 (purinergic receptor P2X 4): involved in, IMP (occurs in microglial cell; part of cellular response to ATP) PMID:17299767
- P2ry12 (purinergic receptor P2Y12): involved in, IMP PMID:15056287; IMP (occurs in microglial cell; part of cellular response to ATP; part of cerebral cortex radial glia-guided migration) PMID:17299767; IMP (occurs in microglial cell; part of cellular response to purine-containing compound) PMID:18183622; IMP (part of phospholipase C-activating G protein-coupled receptor signaling pathway; causally upstream of positive regulation of microglial cell migration) PMID:20091784
- Pdgfa (platelet derived growth factor subunit A): involved in, ISS; IBA; ISO
- Pdgfb (platelet derived growth factor subunit B): acts upstream of or within, ISO | involved in, ISS; IBA; ISO
- Phb1 (prohibitin 1): involved in, IMP PMID:32173312
- Pld2 (phospholipase D2): involved in, IMP PMID:15705590
- Prr5 (proline rich 5): acts upstream of or within, ISO | involved in, IBA
- Prr5l (proline rich 5 like): acts upstream of or within, ISO | involved in, IBA
- Ptk2b (protein tyrosine kinase 2 beta): acts upstream of positive effect, ISS; ISO
- Rasd2 (RASD family, member 2): involved in, IDA PMID:14724584
- Rictor (RPTOR independent companion of MTOR, complex 2): involved in, IMP PMID:17110594; IBA; IEA; ISO
- Src (SRC proto-oncogene, non-receptor tyrosine kinase): involved in, IMP PMID:16530387; ISO
- Tek (TEK receptor tyrosine kinase): acts upstream of or within positive effect, ISO | involved in, ISO
- Thpol1 (thrombopoietin like 1): involved in, IEA; ISS; ISO
- Tnf (tumor necrosis factor): acts upstream of or within, ISO | involved in, IMP (occurs in aortic smooth muscle cell; causally upstream of positive regulation of canonical NF-kappaB signal transduction; part of tumor necrosis factor-mediated signaling pathway) PMID:12729461; IEA
- Tyro3 (TYRO3 protein tyrosine kinase): acts upstream of or within, ISO | involved in, ISS; ISO
- Vav3 (vav guanine nucleotide exchange factor 3): acts upstream of or within, ISO | involved in, IBA

Genes annotated directly: acts upstream of or within, ISO (33):
Cd28, Gpx1, Mertk, Tmem100, Rgl2, Igfbp5, Adora3, Sesn2, Ube3a, Ndp, Mir494, Cxcl12, Vav2, Erbb4, Rac1, Cdc42, Serpina12, C1qtnf12, Cat, Tnfsf11, Tpbg, C1qtnf1, Myorg, Mir205, Nrg1,
Stk3, Dcn, Ppard, Itsn1, Meis3, F2, C1qtnf3, Specc1l

Genes annotated directly: involved in, ISO (68):
- Adam8 (ADAM metallopeptidase domain 8)
- Adra2c (adrenoceptor alpha 2C)
- Agt (angiotensinogen)
- Akr1c2 (aldo-keto reductase family 1, member C2)
- Akr1c3 (aldo-keto reductase family 1, member C3)
- Akt1 (AKT serine/threonine kinase 1)
- Bag4 (BAG cochaperone 4)
- Btbd10 (BTB domain containing 10)
- Calcr (calcitonin receptor)
- Ccdc88a (coiled-coil and HOOK domain protein 88A)
- Ccl19 (C-C motif chemokine ligand 19)
- Ccl21 (C-C motif chemokine ligand 21)
- Ccl3 (C-C motif chemokine ligand 3)
- Cpne1 (copine 1)
- Csf2 (colony stimulating factor 2)
- Egf (epidermal growth factor)
- Egfr (epidermal growth factor receptor)
- Eng (endoglin)
- Fgfr1 (Fibroblast growth factor receptor 1)
- Fgfr3 (fibroblast growth factor receptor 3)
- Fgr (FGR proto-oncogene, Src family tyrosine kinase)
- Flt1 (Fms related receptor tyrosine kinase 1)
- Fn1 (fibronectin 1)
- Gata3 (GATA binding protein 3)
- Gcnt2 (glucosaminyl (N-acetyl) transferase 2)
- Gfral (GDNF family receptor alpha like)
- Gh1 (growth hormone 1)
- Hgf (hepatocyte growth factor)
- Hpse (heparanase)
- Iapp (islet amyloid polypeptide)
- Il18 (interleukin 18)
- Il1b (interleukin 1 beta)
- Il1r1 (interleukin 1 receptor type 1)
- Itgb1 (integrin subunit beta 1)
- Itgb1bp1 (integrin subunit beta 1 binding protein 1)
- Lin28a (lin-28 RNA binding posttranscriptional regulator A)
- Mst1r (macrophage stimulating 1 receptor)
- Mtdh (metadherin)
- Nedd4 (NEDD4 E3 ubiquitin protein ligase)
- Ngf (nerve growth factor)
- Nkx3-1 (NK3 homeobox 1)
- Nox4 (NADPH oxidase 4)
- Nrxn1 (neurexin 1)
- Ntf3 (neurotrophin 3)
- Osm (oncostatin M)
- Park7 (Parkinsonism associated deglycase)
- Pdpk1 (3-phosphoinositide dependent protein kinase-1)
- Pecam1 (platelet and endothelial cell adhesion molecule 1)
- Pik3cg (phosphatidylinositol-4,5-bisphosphate 3-kinase, catalytic subunit gamma)
- Prkca (protein kinase C, alpha)
- Pros1 (protein S)
- Ptpn11 (protein tyrosine phosphatase, non-receptor type 11)
- Ptpn6 (protein tyrosine phosphatase, non-receptor type 6)
- Ramp3 (receptor activity modifying protein 3)
- Reln (reelin)
- Rtn4 (reticulon 4)
- Selp (selectin P)
- Sirt1 (sirtuin 1)
- Slc9d1 (solute carrier family 9 member D1)
- Spry2 (sprouty RTK signaling antagonist 2)
- Tgfbr1 (transforming growth factor, beta receptor 1)
- Trem2 (triggering receptor expressed on myeloid cells 2)
- Tspyl5 (TSPY-like 5)
- Txn1 (thioredoxin 1)
- Unc5b (unc-5 netrin receptor B)
- Vegfa (vascular endothelial growth factor A)
- Vegfb (vascular endothelial growth factor B)
- Xbp1 (X-box binding protein 1)

Genes annotated directly: involved in, IEA; ISO (34):
Adra2a, Adra2b, Adtrp, Ambra1, Cass4, Cbl, Ccr7, Cd19, Csf3, Dag1, Extl3, Fermt2, Hax1, Hbegf, Hcls1, Irs2, Jak2, Lama1, Ltk, Maz, Mfhas1, Mydgf, Pik3ap1, Pik3ca, Pink1,
Plxnb1, Prkd1, Ptprj, Sema3e, Sema4d, Stox1, Tgfb1, Thbs1, Wnt16

Genes annotated directly: involved in, ISS; ISO (11):
- Chi3l1 (chitinase 3 like 1)
- Csf1r (colony stimulating factor 1 receptor)
- Epha8 (Eph receptor A8)
- Fam110c (family with sequence similarity 110, member C)
- Gdf15 (growth differentiation factor 15)
- Myoc (myocilin)
- Pdgfrb (platelet derived growth factor receptor beta)
- Ptk2 (protein tyrosine kinase 2)
- Ret (ret proto-oncogene)
- Sema5a (semaphorin 5A)
- Tgfb2 (transforming growth factor, beta 2)

Genes annotated directly: involved in, IBA; ISO (4):
- Pik3r5 (phosphoinositide-3-kinase, regulatory subunit 5)
- Igf2 (insulin-like growth factor 2)
- Insr (insulin receptor)
- Ntrk3 (neurotrophic receptor tyrosine kinase 3)

Genes annotated directly: acts upstream of, ISO (5):
Mir29a, Mir675, Nts, Tcf7l2, Wnt5a

Genes annotated directly: involved in, IBA (5):
Ddr1, Ddr2, Vav1, Pdgfc, Pdgfd

Shown not to apply (1):
- Xbp1 : involved in, ISO

Identifier: GO:0051897
Synonyms: positive regulation of phosphatidylinositol 3-kinase signaling/protein kinase B signal transduction; positive regulation of PI3K-PKB/Akt pathway; positive regulation of PI3K/Akt signal transduction; positive regulation of PI3K/PKB signal transduction
Parent terms: is a regulation of phosphatidylinositol 3-kinase/protein kinase B signal transduction; is a positive regulation of intracellular signal transduction
Regulates: positively regulates phosphatidylinositol 3-kinase/protein kinase B signal transduction
